# Hydrogen voltage gated channels (HVCN)

Organism: Homo sapiens
Source: HGNC gene groups

Members (1):
- HVCN1 (hydrogen voltage gated channel 1)

Identifier: HGNC group 254
Parent terms: subgroup of Voltage gated ion channels
